# negative regulation of proteolysis (GO:0045861)

Organism: Drosophila melanogaster
Source: FlyEnrichr library GO Biological Process 2018
Set type: genes annotated to a Gene Ontology biological process

Genes (25):
- Acp62F (Accessory gland protein 62F)
- casp (caspar)
- CG44008 (uncharacterized protein)
- DUBAI (Deubiquitinating apoptotic inhibitor)
- faf (fat facets)
- hh (hedgehog)
- Sfp23F (Seminal fluid protein 23F)
- Sfp24Ba (Seminal fluid protein 24Ba)
- Spn27A (Serpin 27A)
- Spn28B (Serpin 28B)
- Spn28Da (Serpin 28Da)
- Spn28Dc (Serpin 28Dc)
- Spn28F (Serpin 28F)
- Spn38F (Serpin 38F)
- Spn42Da (Serpin 42Da)
- Spn42Db (Serpin 42Db)
- Spn42Dc (Serpin 42Dc)
- Spn42Dd (Serpin 42Dd)
- Spn42De (Serpin 42De)
- Spn43Aa (Serpin 43Aa)
- Spn55B (Serpin 55B)
- Spn77Ba (Serpin 77Ba)
- Spn88Ea (Serpin 88Ea)
- Spn88Eb (Serpin 88Eb)
- Timp (Tissue inhibitor of metalloproteases)
